# PMC3091762 F9

Organism: Homo sapiens
Source: Enrichr library PFOCR Pathways 2023
Set type: genes read from a pathway figure of a published paper
Resource: https://pfocr.wikipathways.org/

Genes (11):
- C5 (complement C5)
- TCN1 (transcobalamin 1)
- CR1 (complement C3b/C4b receptor 1 (Knops blood group))
- C2 (complement C2)
- CR2 (complement C3d receptor 2)
- C4A (complement C4A (Chido/Rodgers blood group))
- C7 (complement C7)
- CD59 (CD59 molecule (CD59 blood group))
- C6 (complement C6)
- C4B (complement C4B (Chido/Rodgers blood group))
- CD59B

Study: PMC3091762
